Organism: Saccharomyces cerevisiae
Source: YeastEnrichr library PPI Hubs BioGRID 2018
Set type: interaction partners of the named gene

Genes (72):
GCN5, MDM34, COQ3, METTL21A, HSP82, CLB2, RVB1, IXR1, CLP1, RPN11, NAB2, YDJ1, BXI1, ETP1, IDI1, SRB4, STI1, TIF4631, MSB3, YCR043C, YLR345W, SGF29, HEM13, HSPBP1, RPL38,
PKR1, SRB5, SSA4, ISW1, UBC, CAB3, RVB2, SSN8, CEG1, MMM1, CLN3, NOP53, RAD23, SED5, RAD50, SIS2, LAS17, CLG1, SPT7, GIS2, DHH1, GTT2, PCL2, STE11, SSB1,
NAM7, SSN3, SUS1, SCEI, PCL8, PMT1, ENP1, UTP6, CDC25, BET1, IES2, NAF1, HFI1, PAT1, COY1, MTC5, TAF12, SSA1, TAF5, CPR7, SSB2, MMS22

Gene list: SSA3
